Organism: Homo sapiens
Source: CellMarker 2.0
Tissue: Esophagus
Condition: Esophageal Cancer

Marker genes (2):
- CD8A (CD8 subunit alpha): reported as CD8; experiment (PMID 31082908)
- IDO1 (indoleamine 2,3-dioxygenase 1): experiment (PMID 31082908)

Cell type: Cytotoxic T cell, Esophagus, Esophageal Cancer
Cell Ontology: CL:0000910
Papers: IDO1 Expression Is Associated With Immune Tolerance and Poor Prognosis in Patients With Surgically Resected Esophageal Cancer. Annals of surgery 2019 (PMID 31082908)
